phosphoenolpyruvate carboxykinase activity
Xenopus laevis, Gene Ontology annotations

Catalysis of the reaction: phosphate + oxaloacetate = phosphoenolpyruvate + CO2 + other reaction products.

Identifier: GO:0004611
Parent terms: is a carboxy-lyase activity
Child terms with annotated genes: phosphoenolpyruvate carboxykinase (GTP) activity (4)
Aspect: molecular function
Evidence codes: IEA electronic annotation

Genes annotated directly: enables, IEA (4):
- pck1.S (phosphoenolpyruvate carboxykinase 1 S homeolog)
- pck1.L (phosphoenolpyruvate carboxykinase 1 L homeolog)
- pck2.S (phosphoenolpyruvate carboxykinase 2 (mitochondrial) S homeolog)
- pck2.L (phosphoenolpyruvate carboxykinase 2 (mitochondrial) L homeolog)
